Organism: Gallus gallus
Source: miRDB v6.0
Method: targets predicted by MirTarget, scored from 50 to 100; a score above 80 is most likely real

Predicted targets, score 80 to 90 (23):
ANKRD55, CREG1, DNAJC25, ENHO, HAPLN2, HHLA2, HP1BP3, LMX1A, NRG2, OGDHL, PCMTD1, PITPNM3, PRRC1, SFXN2, SLC12A2, SLC6A17, SYS1, SYT17, TAP1, TBC1D13, TNPO1, USP15, WDR20

Predicted targets, score 90 to 100 (8):
LOC107049103, LOC107050964, MAP3K1, MVD, NR4A1, SLC7A14, TMEM208, TRRAP

Transcript models since retired from RefSeq, score 80 or more (24):
XM_001233410, XM_004949280, XM_004949281, XM_004949282, XM_004949283, XM_004949285, XM_004949286, XM_015272640, XM_015272641, XM_015273193, XM_015279759, XM_015280321, XM_015280443, XM_015280444, XM_015280445, XM_015280446, XM_015280448, XM_015280450, XM_015282595, XM_015287999, XM_015292763, XM_015294313, XM_015294314, XM_015297479

microRNA: gga-miR-12249-3p
